GO term: positive regulation of cell cycle G1/S phase transition
Species: Rattus norvegicus
Database: Gene Ontology annotations
Description: Any signaling pathway that activates or increases the activity of a cell cycle cyclin-dependent protein kinase to modulate the switch from G1 phase to S phase of the cell cycle.
Identifier: GO:1902808
Synonyms: up regulation of cell cycle G1/S phase transition; up-regulation of cell cycle G1/S phase transition; upregulation of cell cycle G1/S phase transition
Parent terms: is a positive regulation of cell cycle phase transition; is a regulation of cell cycle G1/S phase transition
Regulates: positively regulates cell cycle G1/S phase transition
Child terms with annotated genes: positive regulation of G1/S transition of mitotic cell cycle (56)
Aspect: biological process
Evidence codes: IBA biological aspect of ancestor; IDA direct assay; IEA electronic annotation; IMP mutant phenotype; ISO sequence orthology; ISS sequence or structural similarity

Genes annotated directly (13):
- Cdc73 (cell division cycle 73): involved in, ISS; ISO
- Csf1r (colony stimulating factor 1 receptor): involved in, IMP PMID:7753556
- Ezh2 (enhancer of zeste 2 polycomb repressive complex 2 subunit): involved in, IEA; ISO
- Gli1 (GLI family zinc finger 1): involved in, IEA; ISO
- Paf1 (PAF1 component of Paf1/RNA polymerase II complex): involved in, ISS; IEA; ISO
- Pagr1 (Paxip1-associated glutamate-rich protein 1): involved in, IBA; ISO
- Pkp3 (plakophilin 3): involved in, ISO
- Plcg2 (phospholipase C, gamma 2): involved in, IDA (occurs in hepatocyte) PMID:31549850
- Sack1d (scaffolding CK1 anchoring protein D): involved in, IBA; IEA; ISO
- Stxbp4 (syntaxin binding protein 4): involved in, ISO
- Tbx1 (T-box transcription factor 1): involved in, IMP PMID:31982878
- Tbx2 (T-box transcription factor 2): involved in, IEA; ISO
- Tp63 (tumor protein p63): involved in, ISO

Further genes annotated to more specific terms (56):
Eif4g1, Cul4b, Rptor, Akt1, Mepce, Kcna5, Rpl17, Larp7, Rrm2, Mtbp, Egfr, Lsm10, Anp32b, Ccne2, Ccnd1, Mir221, Rgccl1, Mir295-2, Apex1, Ankrd17, Ccnd3, Rgcc, Cyp1a1, Mir29a, Mir295-1,
Cul4a, Lsm11, Tfdp1, Sass6, Anxa1, Crebbp, Tert, Mir222, Mblac1, Mir214, Adamts1, Cpap, Rdx, Stil, Cpsf3, Ccne1, Aif1, Plcb1, Ube2e2, Pim1, Mir208a, Ccnd2, Kmt2e, Stox1, Plrg1,
Ddx3x, Mdm2, Ddr2, Rrm1, Fgf10, Adam17
